Organism: Danio rerio
Source: Gene Ontology annotations
Aspect: biological process
Evidence codes: IBA biological aspect of ancestor; IEA electronic annotation; ISS sequence or structural similarity

Genes annotated directly (8):
- ube3d (ubiquitin protein ligase E3D): involved in, IBA
- ube2wb (ubiquitin conjugating enzyme E2 Wb): involved in, ISS; IEA
- rnf220b (ring finger protein 220b): involved in, IEA
- toporsa (topoisomerase I binding, arginine/serine-rich a): involved in, IBA
- klhl22 (kelch like family member 22): involved in, IEA
- ube2wa (ubiquitin conjugating enzyme E2 Wa): involved in, ISS; IEA
- toporsb (topoisomerase I binding, arginine/serine-rich b): involved in, IBA
- obi1 (ORC ubiquitin ligase 1): involved in, IEA

Genes annotated directly: involved in, ISS (6):
- dtl (denticleless E3 ubiquitin protein ligase adapter)
- kbtbd8 (kelch repeat and BTB domain containing 8)
- klhl12 (kelch like family member 12)
- rnf152 (ring finger protein 152)
- ube2t (ubiquitin-conjugating enzyme E2T (putative))
- znf598 (zinc finger protein 598)

GO term: protein monoubiquitination
Addition of a single ubiquitin group to a protein.
Identifier: GO:0006513
Synonyms: protein monoubiquitinylation; protein monoubiquitylation
Parent terms: is a protein ubiquitination
